GO term: glycosylphosphatidylinositol phospholipase D activity
Species: Dictyostelium discoideum
Database: Gene Ontology annotations
Description: Catalysis of the reaction: a 6-(alpha-D-glucosaminyl)-1-(1,2-diacyl-sn-glycero-3-phospho)-1D-myo-inositol + H2O = 6-(alpha-D-glucosaminyl)-1D-myo-inositol + a 1,2-diacyl-sn-glycero-3-phosphate + H+.
Identifier: GO:0140336
Synonyms: GPI phospholipase D activity
Parent terms: is a D-type glycerophospholipase activity
Aspect: molecular function
Evidence codes: IEA electronic annotation

Genes annotated directly (1):
- pldG (glycosylphosphatidylinositol phospholipase D): enables, IEA
